Organism: Homo sapiens
Source: ChEA3 tissue library, prostate
Content: genes co-expressed with the factor in samples of this tissue

Co-expressed genes (300):
FAM241A, KYNU, HLA-DQA1, NOPCHAP1, KLRD1, CCDC122, CFLAR, ZNF562, FSIP2, ATXN3, ATP9B, FGF13, CYB5R4, HELB, B4GALNT2, TCAF2, RPAP2, INTU, WDPCP, FRK, KCNE4, CCDC125, ZSCAN30, ERVW-1, AKR1B15,
CLN5, ALPK1, SMAD2, NEDD4, REV3L, ACOT11, PLEKHA5, AL023806.1, ADAM32, PCDHA4, WTIP, MIPOL1, MBD5, HOOK3, TMEM45A, C4BPB, ZC3H11D, TEX9, MYORG, TMEM212, ZNF519, CDKL5, OLA1P3, SLFN12L, ODF2L,
KLF8, AC073333.1, ORC4, C12orf76, ALG11, DDHD1, TPH2, ANKLE1, ZNF493, SULT1B1, KPNA5, MTRFR, SHPRH, INO80C, LINC02898, ZNF26, RP11-455G16.1, ZNF506, ABCA9, PARP15, POU5F2, APOL4, KIR3DX1, ARL10, PDE6A,
ZNF445, ZNF333, KIAA1328, ASB3, BAZ2B, STK33, SFT2D2, SLC14A2, RORA, FAM228B, PEAK1, GADL1, FAM221A, GSG1, EFHC1, ATP10B, RP11-10O17.1, SLC35E3, HTN1, ITK, CRYBB2P1, TET2, BLOC1S6, ZNF37BP, OPHN1,
SPATA6L, INTS6, ABCA6, ASTN2, AC008072.1, SMG1, RP11-153M7.3, MTO1, RPS6KA5, TOGARAM2, AGO3, RP11-307A17.2, TIGD1, CAPS2, DPY19L2P2, ACSM2A, ZNF793, EYS, TTC7B, ZNF670-ZNF695, ZDHHC15, NXNL2, TMEM182, SHC4, DYNAP,
RP11-9J18.1, NPIPB4, CNKSR3, N4BP2L2, ANKRD36, NIBAN3, TBC1D8B, AC009060.1, AL136097.1, HTN3, XAF1, MPV17L, RP11-437B10.1, ARID1B, GTF2IRD2, ADAMTSL3, CARINH, EPB41L4A, INO80D, TBCK, CLEC2D, LRRTM2, HERC2P8, KCNV1, MDM4,
TVP23C, MAGI2, RABGAP1L, UGGT2, ZNF471, MCF2L2, ZNF483, CFAP54, CACNB4, ASPA, MORC4, RGPD5, ZNF280D, C4orf36, SMG1P7, ZNF891, LRCH3, HERC2P5, PPP2R2B, HLA-L, SLC27A5, CA5B, GLIPR1L2, UNC80, CYP3A5,
ZNF470, KLHL6, ADGRE2, FBXL20, MYLK3, ZNF431, CATSPER2, CCDC30, WHAMMP3, ZFP14, FBXL2, ABCA5, KCNJ5, FER, ABCC9, CTD-2554C21.2, HTRA4, LCLAT1, POC1B, CCDC144A, EFCAB6, RP11-308D16.2, SHISA9, AMN1, FAM47E,
ZNF37A, TCTN1, GYG2P1, CHST12, SECISBP2, RASGEF1B, PHC3, SLC9A4, RBMS3, RUFY3, MAB21L3, MYO9A, KATNAL2, AC109486.1, NKTR, ARL17B, KIAA0825, WHAMMP2, SOD2, GPR82, CEP43, SYTL4, SPATA31G1, ZNF814, CYB5R5,
ARHGAP15, RGPD6, ZNF233, MCFD2, PPIP5K2, RP11-124L9.2, SPEF2, RP11-749H20.3, ABI2, C8orf34, SSTR2, PTCHD1, C2CD3, DCDC1, LHFPL5, APOL6, GALR1, ZNF292, AOPEP, CSPG4P12, BCO2, CCDC169, ARIH1, EPPIN, FAM227A,
CPLANE1, ZNF224, PRDM5, COA1, LPP, TIAM2, LRRC57, SCART1, CHD2, ATXN7, TYW5, TFPI, TMC2, CC2D2A, TRIM38, XKR9, ZNF347, KLHL33, RP5-1000K24.2, RP11-226E21.4, SHROOM4, GOLGA2P5, ZNF200, ZNF667, PREX2,
POLR2J3, HHLA1, ZNF621, CSMD3, ACSM2B, CYSLTR1, CACNA1A, KIAA2012, NPAP1, ICA1L, NOTCH2NLA, MGAT4C, ANKRD36BP2, DNAJC10, SLMAP, PLA2R1, ZNF439, ATXN1, RILPL2, ZNF571, UBN2, KCNK6, RBM47, CEP112, AC017081.1

Transcription factor: REL (REL proto-oncogene, NF-kB subunit)
